CYBRD1 (Homo sapiens): relations recorded in curated interaction databases

CYBRD1 interacts with ACTB (IntAct/BioGRID) [PMID 26496610]; ACTR2 (IntAct/BioGRID) [PMID 26496610]; CASP6 (IntAct) [PMID 32814053]; CCDC47 (BioGRID) [PMID 35271311]; CDYL (IntAct/BioGRID) [PMID 28514442, 33961781]; CREB3 (BioGRID) [PMID 21516116]; CYB5A (BioGRID) [PMID 31536960]; DBN1 (IntAct/BioGRID) [PMID 26496610]; FAM136A (IntAct/BioGRID) [PMID 28514442]; FKBP8 (IntAct/BioGRID) [PMID 32296183]; FLNA (IntAct/BioGRID) [PMID 26496610]; GIMAP5 (IntAct/BioGRID) [PMID 32296183]; GOLT1B (IntAct/BioGRID) [PMID 26496610]; GOSR2 (IntAct/BioGRID) [PMID 32296183]; HDAC1 (IntAct/BioGRID) [PMID 28514442]; HDAC2 (IntAct/BioGRID) [PMID 28514442]; HMOX1 (IntAct/BioGRID) [PMID 32296183]; IQGAP1 (IntAct/BioGRID) [PMID 26496610]; KIF14 (BioGRID) [PMID 31586073]; KIF20A (BioGRID) [PMID 31586073]; LAMP2 (IntAct) [PMID 32814053]; LENG1 (BioGRID) [PMID 33961781]; LIMA1 (IntAct/BioGRID) [PMID 26496610]; LMNA (BioGRID) [PMID 24623722]; LPAR3 (IntAct/BioGRID) [PMID 32296183].
CYBRD1 interacts with MIER1 (IntAct/BioGRID) [PMID 28514442, 33961781]; MIER2 (IntAct/BioGRID) [PMID 28514442, 33961781]; MYH9 (IntAct/BioGRID) [PMID 26496610]; MYO18A (IntAct/BioGRID) [PMID 26496610]; MYO19 (IntAct/BioGRID) [PMID 26496610]; NEDD4L (BioGRID) [PMID 19664597]; PCDH7 (IntAct/BioGRID) [PMID 26496610]; PLP2 (IntAct/BioGRID) [PMID 32296183]; PRPF40A (IntAct) [PMID 32814053]; RAB7A (IntAct/BioGRID) [PMID 26496610]; RABAC1 (IntAct/BioGRID) [PMID 32296183]; SEC22A (IntAct/BioGRID) [PMID 32296183]; SERP1 (IntAct/BioGRID) [PMID 32296183]; SERP2 (IntAct/BioGRID) [PMID 32296183]; SH3GLB1 (IntAct) [PMID 32814053]; SLC14A1 (BioGRID) [PMID 33961781]; SLC34A2 (BioGRID) [PMID 33961781]; STX4 (IntAct/BioGRID) [PMID 21516116, 25416956, 25910212]; STX7 (IntAct/BioGRID) [PMID 32296183]; SYNPO (IntAct/BioGRID) [PMID 26496610]; TMEM120A (IntAct/BioGRID) [PMID 32296183]; TMEM65 (IntAct/BioGRID) [PMID 32296183]; VAPA (IntAct/BioGRID) [PMID 32296183]; VAPB (IntAct/BioGRID) [PMID 32296183]; ZDHHC5 (IntAct) [PMID 31402609].
CYBRD1 interacts with ZFPL1 (IntAct/BioGRID) [PMID 32296183]; ZNF585A (BioGRID) [PMID 26496610].